GO term: microautophagy
Species: Macaca mulatta
Database: Gene Ontology annotations
Description: A type of autophagy where cytosolic components are ingested by late endosomes, lysosomes or yeast-type lytic vacuoles by direct invagination of the compartment membrane without prior sequestration into an autophagosome. The engulfing membranes fuse, resulting in the lysosomal delivery of the cargo wrapped in a single membrane derived from the invaginated lysosomal membrane.
Identifier: GO:0016237
Parent terms: is a autophagy
Child terms with annotated genes: piecemeal microautophagy of the nucleus (18); late endosomal microautophagy (1)
Aspect: biological process
Evidence codes: IEA electronic annotation

Genes annotated directly (2):
- ATG16L1 (autophagy related 16 like 1): involved in, IEA
- ATG4B (autophagy related 4B cysteine peptidase): involved in, IEA

Further genes annotated to more specific terms (18):
- ATG12 (autophagy related 12)
- ATG13 (autophagy related 13)
- ATG2A (autophagy related 2A)
- ATG2B (autophagy related 2B)
- ATG4A (autophagy related 4A cysteine peptidase)
- ATG4C (autophagy related 4C cysteine peptidase)
- ATG4D (autophagy related 4D cysteine peptidase)
- ATG5 (autophagy related 5)
- ATG7 (autophagy related 7)
- ATG9A (autophagy related 9A)
- ATG9B (autophagy related 9B)
- RB1CC1 (RB1 inducible coiled-coil 1)
- SNX30 (sorting nexin family member 30)
- SNX7 (sorting nexin 7)
- ULK1 (unc-51 like autophagy activating kinase 1)
- ULK2 (unc-51 like autophagy activating kinase 2)
- ULK3 (unc-51 like kinase 3)
- VPS4B (vacuolar protein sorting 4 homolog B)
